GO term: interleukin-5 receptor activity
Species: Rattus norvegicus
Database: Gene Ontology annotations
Description: Combining with interleukin-5 and transmitting the signal from one side of the membrane to the other to initiate a change in cell activity.
Identifier: GO:0004914
Synonyms: IL-5 receptor activity; IL-5R
Parent terms: is a cytokine receptor activity
Aspect: molecular function
Evidence codes: IEA electronic annotation; ISO sequence orthology

Genes annotated directly (1):
- Il5ra (interleukin 5 receptor subunit alpha): enables, IEA; ISO
